Organism: Schizosaccharomyces pombe
Source: PomBase single-locus phenotype annotations

Genes whose perturbation gives this phenotype (7):
- sst2 (AMSH-like ubiquitin-specific protease): sst2delta (deletion, microscopy) PMID:22194353
- sst4 (ESCRT 0 complex subunit sst4): sst4delta (deletion, microscopy) PMID:22194353
- vps20 (ESCRT-III subunit protein VPS20): vps20delta (deletion, microscopy) PMID:22194353
- vps24 (ESCRT-III subunit protein VPS24): vps24delta (deletion, microscopy) PMID:22194353
- vps25 (ESCRT-II subunit protein VPS25): vps25delta (deletion, microscopy) PMID:22194353
- vps28 (ESCRT-I subunit protein VPS28): vps28delta (deletion, microscopy) PMID:22194353
- vps901 (guanine nucleotide exchange factor Vps901): vps901delta (deletion, microscopy) PMID:22484924

Phenotype: abolished plasma membrane to vacuole transport after nitrogen starvation
A cellular process phenotype in which the transport of a substance from the plasma membrane to the vacuole does not occur when the cell is subject to, or recovering from, nitrogen starvation. Transport normally occurs in two stages, plasma membrane to endosome followed by endosome to vacuole transport.
Identifier: FYPO:0003577
Parent terms: is a abnormal vacuolar transport
